GO term: phosphorylation-dependent protein binding
Species: Gallus gallus
Database: Gene Ontology annotations
Description: Binding to a protein upon phosphorylation of the target protein.
Identifier: GO:0140031
Parent terms: is a modification-dependent protein binding
Aspect: molecular function
Evidence codes: IEA electronic annotation; ISS sequence or structural similarity

Genes annotated directly (2):
- NBN (nibrin): enables, IEA; ISS
- YWHAG (tyrosine 3-monooxygenase/tryptophan 5-monooxygenase activation protein gamma): enables, IEA; ISS

Genes annotated directly: enables, IEA (5):
TOPBP1 ANK2 SOCS2 SOCS7 PTPN6
